Organism: Homo sapiens
Source: DSigDB
Evidence: ChEMBL activity

Targets (3):
- CYP2D6 (cytochrome P450 family 2 subfamily D member 6 (gene/pseudogene)): AC50 7943.28 nM; Potency 7943.3 nM
- HPSE (heparanase)
- TP53 (tumor protein p53): Potency 12589.3 nM

Compound: astemizole
